regulation of p38MAPK cascade
Homo sapiens, Harmonizome dataset GO Biological Process Annotations 2023

Any process that modulates the frequency, rate or extent of p38MAPK cascade. (Gene Ontology, GO_1900744)

Link: http://amigo.geneontology.org/amigo/term/GO_1900744
Set type: biological process
Association: gene-biological process associations from curated gene annotations
Measurement: association by literature curation

Genes (38):
- IL1B (interleukin 1 beta)
- ULK4 (unc-51 like kinase 4)
- MINK1 (misshapen like kinase 1)
- GADD45G (growth arrest and DNA damage inducible gamma)
- BMP4 (bone morphogenetic protein 4)
- DAB2IP (DAB2 interacting protein)
- NCF1 (neutrophil cytosolic factor 1)
- BMP2 (bone morphogenetic protein 2)
- SPI1 (Spi-1 proto-oncogene)
- DLG1 (discs large MAGUK scaffold protein 1)
- RASGRP1 (RAS guanyl releasing protein 1)
- HAND2 (heart and neural crest derivatives expressed 2)
- SPHK1 (sphingosine kinase 1)
- PRMT1 (protein arginine methyltransferase 1)
- DUSP10 (dual specificity phosphatase 10)
- MAP3K4 (mitogen-activated protein kinase kinase kinase 4)
- PTPN22 (protein tyrosine phosphatase non-receptor type 22)
- TREM2 (triggering receptor expressed on myeloid cells 2)
- EZR (ezrin)
- DUSP1 (dual specificity phosphatase 1)
- VEGFA (vascular endothelial growth factor A)
- STK39 (serine/threonine kinase 39)
- MFHAS1 (multifunctional ROCO family signaling regulator 1)
- ZC3H12A (zinc finger CCCH-type containing 12A)
- RELL2 (RELT like 2)
- LEP (leptin)
- CYLD (CYLD lysine 63 deubiquitinase)
- PHLPP1 (PH domain and leucine rich repeat protein phosphatase 1)
- PJA2 (praja ring finger ubiquitin ligase 2)
- SORD (sorbitol dehydrogenase)
- RELL1 (RELT like 1)
- LGALS9 (galectin 9)
- SASH1 (SAM and SH3 domain containing 1)
- GADD45A (growth arrest and DNA damage inducible alpha)
- PER1 (period circadian regulator 1)
- AGER (advanced glycosylation end-product specific receptor)
- GDF6 (growth differentiation factor 6)
- GADD45B (growth arrest and DNA damage inducible beta)
